CLDN3 (Homo sapiens): relations recorded in curated interaction databases

CLDN3 interacts with ANKRD13D (BioGRID) [PMID 33961781]; APP (BioGRID) [PMID 21832049]; CDC42 (BioGRID) [PMID 31871319]; CHMP2A (BioGRID) [PMID 33961781]; CLDN1 (BioGRID/HPRD) [PMID 12909588]; CLDN5 (BioGRID/HPRD) [PMID 12909588]; CTSS (IntAct/DIP) [PMID 25086747]; DDX3Y (BioGRID) [PMID 33961781]; ESR1 (IntAct/BioGRID) [PMID 31527615]; ESR2 (BioGRID) [PMID 29509190]; GOLM1 (IntAct) [PMID 27569582]; GOPC (BioGRID) [PMID 33961781]; HNF4A (BIND) [PMID 14988562]; HRAS (BioGRID) [PMID 30639242]; ISOC2 (BioGRID) [PMID 33961781]; KRAS (BioGRID) [PMID 30639242]; POM121 (HPRD) [PMID 16169070]; POM121C (HPRD) [PMID 16169070]; PRKACA (HPRD) [PMID 15905176]; RAC1 (BioGRID) [PMID 31871319]; RAC2 (BioGRID) [PMID 31871319]; RAC3 (BioGRID) [PMID 31871319]; RHOB (BioGRID) [PMID 31871319]; RHOH (BioGRID) [PMID 31871319]; TJP1 (BioGRID/HPRD) [PMID 10601346].
CLDN3 interacts with TOP3B (BioGRID) [PMID 35748872]; WNK4 (HPRD) [PMID 15070779].